# Hennekam Lymphangiectasia-Lymphedema Syndrome 3

Organism: Homo sapiens
Source: Rat Genome Database disease ontology annotations
Evidence codes: IAGP association of genotype and phenotype

HKLLS3 is a disease characterized by widespread congenital edema that is more severe in more dependent areas of the body. Associated features include facial dysmorphism and protein-losing enteropathy of variable severity. HKLLS3 is caused by homozygous or compound heterozygous mutation in the ADAMTS3 gene on chromosome 4q13. (OMIM)

Genes annotated directly (1):
- ADAMTS3 (ADAM metallopeptidase with thrombospondin type 1 motif 3): IAGP from ClinVar; IAGP from OMIM; IAGP from ClinVar PMID:25741868; 1 more

Identifier: DOID:9004748
Synonyms: ADAMTS3-RELATED CONDITION; HKLLS3
Parent terms: is a Hennekam syndrome
